autosomal recessive intellectual developmental disorder 73
Rattus norvegicus, Alliance of Genome Resources disease annotations

An autosomal recessive intellectual developmental disorder that is characterized by global developmental delay with hypotonia and mildly delayed walking, impaired intellectual development with poor or absent speech, and mildly dysmorphic features and that has material basis in homozygous mutation in the NAA20 gene on chromosome 20p11.

Identifier: DOID:0081233
Synonyms: MRT73
Parent terms: is a autosomal recessive intellectual developmental disorder; is a Muscle Hypotonia
Evidence codes: IEA electronic annotation

Associated genes (1):
- Naa20 (N(alpha)-acetyltransferase 20, NatB catalytic subunit): implicated via orthology, IEA based on NAA20 (Hsa)
